Set: Anencephaly
Species: Homo sapiens
Database: Enrichr library GeDiPNet 2023
Set type: genes associated with a disease
Resource: http://gedipnet.bicnirrh.res.in/

Genes (59):
ACTB, ACTG1, B4GAT1, B9D1, B9D2, BHMT, CC2D2A, CCL2, CECR2, CEP290, CEP55, CRBN, CSF2, CSPP1, CYP1A2, DACT1, FGD1, FOLR1, FOLR2, FUZ, GHRL, GLI3, GRHL3, HOXA1, HOXB1,
HOXD13, IFNG, INS, KIAA0586, KIF7, L2HGDH, MKS1, MTHFD1, MTHFR, NAT2, NPY1R, PAX3, PAX6, PRSS8, PYY, RPGRIP1, RPGRIP1L, RRM1, SKI, SPINT2, SPRED1, TBXT, TCTN2, THAS, TMEM107,
TMEM216, TMEM231, TMEM67, TRIM36, VANGL1, VANGL2, WDPCP, ZIC2, ZIC5
